MP_ABNORMAL_ELBOW_JOINT_MORPHOLOGY
Mus musculus, MSigDB 2026.2.Mm, Mammalian Phenotype Ontology

any structural anomaly of the joint that connects the forelimb zeugopod and stylopod skeletons

Exact source: MP:0013945

Members (6):
- Atp11a (ATPase, class VI, type 11A)
- Bmpr1b (bone morphogenetic protein receptor, type 1B)
- Col2a1 (collagen, type II, alpha 1)
- Enpp1 (ectonucleotide pyrophosphatase/phosphodiesterase 1)
- Tcf7l2 (transcription factor 7 like 2, T cell specific, HMG box)
- Zeb1 (zinc finger E-box binding homeobox 1)
